Nostoc punctiforme PCC 73102: curated Gene Ontology annotations
Source: UniProt-GOA
Evidence codes: EXP inferred from experiment; IDA direct assay; IMP mutant phenotype; IPI physical interaction; ISS sequence or structural similarity

GTP binding (molecular function, GO:0005525)
- Npun_R6513 (Bacterial dynamin-like protein): enables, IDA PMID:17122778

GTPase activity (molecular function, GO:0003924)
- Npun_R6513: enables, IDA PMID:17122778; enables, IMP PMID:17122778

L-tryptophan dehydrogenase [NAD(P)+] activity (molecular function, GO:0050363)
- Npun_R1275 (L-tryptophan dehydrogenase): enables, EXP PMID:25615944; enables, EXP PMID:18954141

argininosuccinate lyase activity (molecular function, GO:0004056)
- argH (Argininosuccinate lyase): enables, EXP PMID:11683360

germacrene-A synthase activity (molecular function, GO:0034005)
- Npun_R3832 (Germacrene A synthase): enables, IDA PMID:18658271

hydrolase activity, hydrolyzing N-glycosyl compounds (molecular function, GO:0016799)
- Npun_R5314 (N-glycosidase Npun_R5314): enables, IDA PMID:25431972

identical protein binding (molecular function, GO:0042802)
- Npun_R6513: enables, IPI with UniProtKB:B2IZD3 PMID:17122778

lipid binding (molecular function, GO:0008289)
- Npun_R6513: enables, IDA PMID:17122778

nitrate transmembrane transporter activity (molecular function, GO:0015112)
- nrtP (Nitrate/nitrite transporter NrtP): enables, IDA PMID:17090931

nitrite transmembrane transporter activity (molecular function, GO:0015113)
- nrtP: enables, IDA PMID:17090931

phenylalanine ammonia-lyase activity (molecular function, GO:0045548)
- Npun_R2068 (Phenylalanine ammonia-lyase): enables, IDA PMID:17240984

transaldolase activity (molecular function, GO:0004801)
- tal (Transaldolase): enables, ISS

plasma membrane (cellular component, GO:0005886)
- vipp1 (Membrane-associated protein Vipp1): located in, ISS

aromatic amino acid metabolic process (biological process, GO:0009072)
- Npun_R2068: involved in, IDA PMID:17240984

carbohydrate derivative metabolic process (biological process, GO:1901135)
- Npun_R5314: involved in, IDA PMID:25431972

cinnamic acid biosynthetic process (biological process, GO:0009800)
- Npun_R2068: involved in, IDA PMID:17240984

nitrate import (biological process, GO:1902025)
- nrtP: involved in, IDA PMID:17090931

nitrite transport (biological process, GO:0015707)
- nrtP: involved in, IDA PMID:17090931

phenylpropanoid biosynthetic process (biological process, GO:0009699)
- Npun_R2068: involved in, IDA PMID:17240984

protein homotetramerization (biological process, GO:0051289)
- Npun_R2068: involved in, IDA PMID:17240984

sesquiterpene biosynthetic process (biological process, GO:0051762)
- Npun_R3832: involved in, IDA PMID:18658271
